# Job Satisfaction

Organism: Homo sapiens
Source: Enrichr library PhenGenI Association 2021
Set type: genes mapped to variants associated with a trait
Resource: https://www.ncbi.nlm.nih.gov/gap/phegeni

Genes (94):
- ABCC3 (ATP binding cassette subfamily C member 3)
- APOOP5 (apolipoprotein O pseudogene 5)
- ARHGEF28 (Rho guanine nucleotide exchange factor 28)
- ASS1P12 (argininosuccinate synthetase 1 pseudogene 12)
- ATP9A (ATPase phospholipid transporting 9A)
- AUTS2 (activator of transcription and developmental regulator AUTS2)
- BDP1P (B double prime 1 pseudogene)
- BEND4 (BEN domain containing 4)
- BUD13 (BUD13 spliceosome associated protein)
- CCNJL (cyclin J like)
- CFAP299 (cilia and flagella associated protein 299)
- CLSTN2 (calsyntenin 2)
- COL18A1 (collagen type XVIII alpha 1 chain)
- CRPP1 (C-reactive protein pseudogene 1)
- CTHRC1 (collagen triple helix repeat containing 1)
- CYCSP52 (CYCS pseudogene 52)
- DSTNP5 (DSTN pseudogene 5)
- EGFLAM (EGF like, fibronectin type III and laminin G domains)
- ENC1 (ectodermal-neural cortex 1)
- ENDOD1 (endonuclease domain containing 1)
- ETV6 (ETS variant transcription factor 6)
- EVC2 (EvC ciliary complex subunit 2)
- FAM174B (family with sequence similarity 174 member B)
- FCRL5 (Fc receptor like 5)
- FHAD1 (forkhead associated phosphopeptide binding domain 1)
- GABRB3 (gamma-aminobutyric acid type A receptor subunit beta3)
- GALR1 (galanin receptor 1)
- GARIN3P1 (GARIN3 pseudogene 1)
- GEMIN8P1 (gem nuclear organelle associated protein 8 pseudogene 1)
- GFRA1 (GDNF family receptor alpha 1)
- GRM7 (glutamate metabotropic receptor 7)
- GYPA (glycophorin A (MNS blood group))
- HMGB3P25 (high mobility group box 3 pseudogene 25)
- ICOS (inducible T cell costimulator)
- KBTBD8 (kelch repeat and BTB domain containing 8)
- KCTD9P6 (potassium channel tetramerization domain containing 9 pseudogene 6)
- KRT18P51 (keratin 18 pseudogene 51)
- LINC00424 (long independently transcribed non-coding RNA 424)
- LINC00525 (long independently transcribed non-coding RNA 525)
- LINC00639 (long independently transcribed non-coding RNA 639)
- LINC00930 (long independently transcribed non-coding RNA 930)
- LINC01241 (long independently transcribed non-coding RNA 1241)
- LINC02880 (long independently transcribed non-coding RNA 2880)
- LINC02902 (long independently transcribed non-coding RNA 2902)
- LOC100133286
- LOC102724084
- LRRTM1 (leucine rich repeat transmembrane neuronal 1)
- LRRTM4 (leucine rich repeat transmembrane neuronal 4)
- MIR3194 (microRNA 3194)
- MRPS36P1 (mitochondrial ribosomal protein S36 pseudogene 1)
- MTND4P25 (MT-ND4 pseudogene 25)
- NAMPT (nicotinamide phosphoribosyltransferase)
- NME1P1 (NME/NM23 nucleoside diphosphate kinase 1 pseudogene 1)
- NRG1 (neuregulin 1)
- OR10J6P (olfactory receptor family 10 subfamily J member 6 pseudogene)
- OR13C4 (olfactory receptor family 13 subfamily C member 4)
- OR13F1 (olfactory receptor family 13 subfamily F member 1)
- PARD6B (par-6 family cell polarity regulator beta)
- PGBD4P2 (piggyBac transposable element derived 4 pseudogene 2)
- POU6F2 (POU class 6 homeobox 2)
- PPDPFL (pancreatic progenitor cell differentiation and proliferation factor like)
- PPP4R1 (protein phosphatase 4 regulatory subunit 1)
- PRMT8 (protein arginine methyltransferase 8)
- RAB38 (RAB38, member RAS oncogene family)
- RALBP1 (ralA binding protein 1)
- RAP1GAP (RAP1 GTPase activating protein)
- RFPL4AP7 (ret finger protein like 4A pseudogene 7)
- RGS6 (regulator of G protein signaling 6)
- RIMS4 (regulating synaptic membrane exocytosis 4)
- RNA5SP231 (RNA, 5S ribosomal pseudogene 231)
- RORA (RAR related orphan receptor A)
- RPL15P15 (ribosomal protein L15 pseudogene 15)
- RPL21P41 (ribosomal protein L21 pseudogene 41)
- RPL21P70 (ribosomal protein L21 pseudogene 70)
- RPL36P2 (ribosomal protein L36 pseudogene 2)
- RPL9P26 (ribosomal protein L9 pseudogene 26)
- RPLP1 (ribosomal protein lateral stalk subunit P1)
- RPS26P51 (ribosomal protein S26 pseudogene 51)
- RPS27P27 (ribosomal protein S27 pseudogene 27)
- RPS3AP9 (RPS3A pseudogene 9)
- SESN3 (sestrin 3)
- SGCZ (sarcoglycan zeta)
- SHISA3 (shisa family member 3)
- SLC4A1APP2 (solute carrier family 4 member 1 adaptor protein pseudogene 2)
- SLC9A9 (solute carrier family 9 member A9)
- SUCLA2P2 (SUCLA2 pseudogene 2)
- TMEM114 (transmembrane protein 114)
- TMEM215 (transmembrane protein 215)
- VPS41 (VPS41 subunit of HOPS complex)
- XDH (xanthine dehydrogenase)
- YWHAB (tyrosine 3-monooxygenase/tryptophan 5-monooxygenase activation protein beta)
- ZFPM2 (zinc finger protein, FOG family member 2)
- ZNF329 (zinc finger protein 329)
- ZNF407-AS1 (ZNF407 antisense RNA 1)
